Organism: Mus musculus
Source: MSigDB 2026.2.Mm, GO biological process

Members (105):
Agbl4, Agtpbp1, Akt1, Atg7, Atxn3, Aurka, Axin1, Axin2, Bbs7, Bcap29, Bcap31, Cbfa2t3, Ccdc22, Ccdc6, Cdc20, Cdc20b, Cdk1, Chfr, Clu, Cop1, Csnk1a1, Csnk1d, Csnk1e, Dab2, Dda1,
Ddrgk1, Det1, Disc1, Dnajb2, Dvl1, Egf, Fbxo22, Fbxw7, Fbxw8, Fzr1, Gabarap, Gba1, Gclc, Gsk3a, Gsk3b, Hamp, Hamp2, Herpud1, Hspa1a, Hspa1b, Hspbp1, Il33, Klhl40, L3mbtl3, Laptm5,
Lrrk2, Mapk8, Mapk9, Mdm2, Mtor, Nkd2, Nop53, Nub1, Pabir1, Pabir2, Paqr3, Pias1, Plk1, Plk2, Plk3, Prickle1, Prkn, Psen1, Psen2, Psmd10, Pten, Ptk2, Ptk2b, Rack1, Rad23a,
Rbx1, Rchy1, Rnf139, Rnf180, Set, Sgta, Sh3rf2, Sirt1, Sirt2, Sirt6, Smurf1, Socs4, Socs5, Stub1, Sumo1, Sumo2, Sumo3, Tgfb1i1, Traf7, Trf, Trib1, Trib2, Trib3, Trim67, Ube2v2,
Usp5, Vcp, Zer1, Zfand2a, Zyg11b

Gene list: GOBP_POSITIVE_REGULATION_OF_UBIQUITIN_DEPENDENT_PROTEIN_CATABOLIC_PROCESS
positive regulation of ubiquitin-dependent protein catabolic process
Exact source: GO:2000060
